Gene list: Dystonia 13
Species: Homo sapiens
Database: Enrichr library Rare Diseases AutoRIF Gene Lists
Set type: genes associated with a disease
Resource: https://amp.pharm.mssm.edu/geneshot/

Genes (217):
AARS1, ABCB1, ABCD1, ABO, ACTB, ADCY5, ADM, ADPRHL1, AFP, AGA, AIDA, AK1, ALDH3A2, ALDH7A1, AMN, AMT, ANO3, APP, ARNT, ARX, ATM, ATP1A2, ATP1A3, ATP2C1, ATP7A,
ATP7B, ATP8A2, BAD, BCAP31, BRCA1, BRCA2, C19orf12, C2, C3, C6, C7, CA1, CA2, CAD, CARMIL1, CASK, CAST, CAV2, CBS, CCS, CDKL5, CHRNA4, CHRNB2, CIC, CIT,
CIZ1, COIL, COL1A2, COMT, COQ7, CPM, CRH, CSK, CTBS, CYP2D6, DBH, DCAF17, DCUN1D2, DDC, DLX5, DLX6, DMD, DNM1L, ECD, EPO, F11, F3, FH, FIG4, FTL,
GAN, GCDH, GCH1, GDA, GLA, GLUD1, GLUD2, GNAL, GNB1, GNE, GPI, HAL, HLA-A, HLA-B, HLA-C, HLA-DQB1, HP, HPCA, HPD, HPRT1, HTR2C, HTT, IGLON5, IPO13, JPH3,
KRIT1, KY, LARS1, LAT, LGI1, LORICRIN, MAK, MALL, MARCO, MARS1, MC1R, MECP2, MMD, MOK, MOS, MSC, MSN, MT-ATP6, MVD, NAPB, NDUFAF5, NDUFAF6, NDUFS1, NDUFV1, NKX2-1,
NMS, NPC1, NPC2, NSF, NUCLEOLIN, OMD, OPA3, OPRM1, PALM, PANK2, PAPPA, PDC, PDHA1, PGD, PI15, PIKFYVE, PINK1, PLA2G6, PNKD, POLE, POLG, POLR3A, POLR3B, POMC, POR,
PRKCG, PRKN, PRKRA, PRL, PRNP, PRRT2, PSD, PTEN, PTN, PTS, RASD2, REN, RHO, SCN1A, SCN2A, SCN9A, SEM1, SETX, SGCE, SLC18A3, SLC19A3, SLC25A12, SLC2A1, SLC30A10, SLC30A8,
SLC39A14, SLC39A8, SLC6A3, SLC6A8, SLC9D1, SMAD2, SPR, SPTAN1, STAR, STS, STXBP1, SUCLA2, SURF1, TAF1, TBP, TF, TFDP1, THAP1, TIMM13, TIMM23, TIMM8A, TLE5, TNF, TOR1A, TOR1B,
TPR, TRH, TRIO, TRPV1, TSC1, TSEN54, TSHZ3, TST, TUBA1A, TUBB4A, VAC14, VIM, VIT, VPS13A, WDR45, XPA, ZAN
